GO term: negative regulation of glial cell apoptotic process
Species: Rattus norvegicus
Database: Gene Ontology annotations
Description: Any process that stops, prevents, or reduces the frequency, rate, or extent of glial cell apoptotic process.
Identifier: GO:0034351
Synonyms: down regulation of glial cell apoptosis; down-regulation of glial cell apoptosis; downregulation of glial cell apoptosis
Parent terms: is a regulation of glial cell apoptotic process; is a negative regulation of apoptotic process
Regulates: negatively regulates glial cell apoptotic process
Child terms with annotated genes: negative regulation of oligodendrocyte apoptotic process (2)
Aspect: biological process
Evidence codes: IEA electronic annotation; IMP mutant phenotype; ISO sequence orthology; ISS sequence or structural similarity

Genes annotated directly (10):
- Ccl2 (C-C motif chemokine ligand 2): involved in, ISO
- Dll1 (delta like canonical Notch ligand 1): involved in, ISS; ISO
- Gdnf (glial cell derived neurotrophic factor): involved in, IMP PMID:22251670
- Prkca (protein kinase C, alpha): involved in, ISS; IEA; ISO
- Prkcd (protein kinase C, delta): involved in, ISS; ISO
- Prkch (protein kinase C, eta): involved in, ISS; IEA; ISO
- Prkci (protein kinase C, iota): involved in, ISS; IEA; ISO
- Rad21 (RAD21 cohesin complex component): involved in, IMP PMID:36538854
- Traf2 (Tnf receptor-associated factor 2): involved in, IMP PMID:9813034
- Trem2 (triggering receptor expressed on myeloid cells 2): involved in, ISO

Further genes annotated to more specific terms (2):
Gas6, Igf1
